# Kinome_468

Organism: Homo sapiens
Source: DSigDB
Evidence: kinase inhibitor profiling, Roche panel

Targets (9):
- AURKB (aurora kinase B): Ki 2.51189 nM
- AXL (AXL receptor tyrosine kinase): Ki 1.25893 nM
- CSF1R (colony stimulating factor 1 receptor): Ki 10.0 nM
- FLT1 (fms related receptor tyrosine kinase 1): Ki 0.794328 nM
- FLT3 (fms related receptor tyrosine kinase 3): Ki 6.30957 nM
- FLT4 (fms related receptor tyrosine kinase 4): Ki 5.01187 nM
- KDR (kinase insert domain receptor): Ki 7.94328 nM
- MAP4K5 (mitogen-activated protein kinase kinase kinase kinase 5): Ki 7.94328 nM
- PLK4 (polo like kinase 4): Ki 7.94328 nM
